Gene set: PMC8431781-NIHMS1735654-supplement-2.xlsx-Sheet1-Table S4 ZEB1-dependent Th17 Putative Regulators In Humans And Mice Related To Figure 4 ZEB1
Species: Homo sapiens
Database: Enrichr library Rummagene transcription factors
Study: PMC8431781
Set type: gene sets mined from supplementary tables of open-access papers
Resource: https://rummagene.com/

Genes (60):
FUS, KDM6B, PHF13, MAFF, SPACDR, IL23R, SIRT2, TBX21, DDIT3, SAP30, SS18, BCL3, STAT5B, SERTAD1, IL6, RELA, SATB1, EGR1, MTA3, GOT1, ASXL1, VAV1, ARID5A, CIC, HMGB2,
STAT5A, GTF3C5, ID1, JARID2, SUZ12, UBE2B, GPR65, JUNB, MAF, BATF, NOTCH2, JMJD1C, NFKBIA, ETV6, MEN1, E2F8, BCL6, ATF3, NCOA1, RUNX2, SMAD4, SMARCA4, NOTCH1, ARID3A, BATF3,
FOSL2, ZNRF1, TRPS1, RORA, KLF10, ELL2, IRF4, KLF7, CEBPB, CHMP1B
